Organism: Xenopus laevis
Source: Gene Ontology annotations
Aspect: molecular function
Evidence codes: IEA electronic annotation; ISS sequence or structural similarity

Genes annotated directly (1):
- gapdh.S (glyceraldehyde-3-phosphate dehydrogenase S homeolog): enables, ISS; IEA

GO term: peptidyl-cysteine S-nitrosylase activity
Catalysis of the transfer of a nitric oxide (NO) group to a sulphur atom within a cysteine residue of a protein.
Identifier: GO:0035605
Synonyms: S-nitrosylase activity
Parent terms: is a transferase activity, transferring nitrogenous groups; is a catalytic activity, acting on a protein
